Gene list: PMC10011543-41419 2023 5707 MOESM4 ESM.xlsx-genes With Unique SNP-F5-Pneo-r CIC-1n H-R CIC-2n H-R CIC
Species: Homo sapiens
Database: Enrichr library Rummagene transcription factors
Study: PMC10011543
Set type: gene sets mined from supplementary tables of open-access papers
Resource: https://rummagene.com/

Genes (941):
SRCIN1, CD47, DSC3, MTCL1, WNK2, POLI, ZNF268, TSEN54, TTLL3, SDHA, HLA-DRB1, ABO, LZTS2, TRAPPC9, PTX4, PLEKHG2, WNT5B, OR52L2P, THBS3, INTS1, CHRNA9, FAM114A1, ROBO4, NDRG1, DCP1B,
FBRSL1, PYROXD2, BRAT1, LAIR2, NFASC, KIF7, ATP1A3, CELF3, TMEM41B, TRIM49D1, HIF3A, PLA2G4C, HLA-DRB5, CNTN2, CGB3, KLK1, TLN2, LILRA6, LILRA2, GGTLC2, EPHB4, RNF212, ZSWIM1, CSMD2, ZMIZ1,
SLC50A1, ABLIM1, MAGI2, TPSAB1, AOC1, TNFRSF13B, ANKS1B, AURKC, TCEA2, EEIG2, HSPG2, FAM90A26, ANKRD11, DES, TMEM164, COL22A1, OR6B3, GUCA1A, HLA-DRB3, MAP2K3, BMP8B, IFITM2, PRADC1, KIR2DS3, PRSS33,
KRTAP10-2, ULBP3, HMCN2, NEU4, KALRN, LMX1B, MIMS2, ANK1, HEATR6, ISOC1, KCNT1, HLX, LRR1, TMEM44, MYH9, MEIS3P2, E2F2, DENND2D, AP2M1, AFAP1, ARFRP1, PRSS3, DEPTOR, IL17RA, NCBP1,
CD4, MED6, BICRA, DGCR6L, KLRC1, HERC2, SFTPD, LILRB5, FAM241B, RASGRF1, FAM90A14, U2AF2, COBL, ABCA12, SIGIRR, FAM90A2P, SLC25A5, R3HDML, COL16A1, ECE1, PADI2, TRPM4, TGM2, TRIM64B, ZFR2,
FAM90A5, INPP5D, LDLRAD2, OR51G1, FAM90A16, PPP4R2, EPHA1, ZNF512B, ADAM12, ZFP36L2, MROH6, CABCOCO1, EML5, KIR3DP1, CCDC33, GALNT2, SYNM, TRIM17, FAM90A7, TRIM54, MROH2A, ADAM21, GPR42, DBI, SLC46A2,
LMNA, GRIP2, PHLPP2, STAT6, DDX27, MCF2L, ATP2A3, CDK18, RUFY4, TSC2, ZP1, DMAC2, SLC22A23, NOTCH4, BCAR3, ZNF729, RAPGEF3, FAM90A22, SLC30A3, RYR1, SNAPC4, TSKU, OR2W3, HPS5, SDHAF1,
REG3G, SAT2, KRTAP10-12, FHIP1B, KIF5C, ALKBH3, GRK2, KRTAP10-5, PRRT4, LAMA5, KRTAP10-6, PHF21B, CACNA1H, PIP5K1C, KIR3DL2, CFAP65, FAM90A13, ZBTB17, FLT4, TSPAN18, MELTF, MAG, TIMELESS, MEIS3P1, YIF1B,
PCDHGA2, ACTL10, XCL1, CHRNA4, PITPNM3, SPPL2B, SLC12A8, KIR2DL3, KIAA1549L, FES, CABLES1, MYLK4, ENG, IVD, GP5, MBTPS1, NADSYN1, STIM1, OR8U9, LAIR1, QRICH2, MROH8, CGB2, STAB2, ARHGEF1,
KIR2DL5A, GP6, ZNF124, TSPAN4, KRTDAP, SLC38A4, TAB1, NLRP2, CLASRP, JAG2, ITIH5, SPSB3, GPRIN2, CRELD2, ATP1A2, COG1, NKAIN2, LILRA1, SRGAP3, OR51B4, H1-8, CDHR1, PSPC1, SDK1, ESRP1,
LILRA3, SLC9A8, APOE, ZC3H4, SLC25A25, PIEZO1, DMKN, ATG13, KIR2DL2, DAPK2, ARFGAP3, MTSS1, OPHN1, GPLD1, RIPOR3, FAHD2A, POLR2L, FZD8, RCN1, LRP5, RBM19, HSPBP1, TNR, GGTLC1, MBOAT4,
PPFIA3, MROH1, EFCAB8, PLA2G4E, PPP2R3B, DVL1, MEGF6, PLA2G2A, FAM120C, ZNF208, GGT3P, KIRREL3, TMEM210, GAREM2, PLAC1, AVPR2, ZC3H12C, SLC45A3, TBC1D2, TNNC2, FAM135B, PRMT1, TGS1, CHRDL2, CGAS,
PCSK9, DRC4, PCDHB2, FAM90A19, POLR2J2, OR6B2, TTC17, SLC6A7, PNPLA1, ALDH1L1, TULP4, DGCR6, CD8A, UNC5B, CHADL, ZNF444, RNPEP, PLCH2, OR4M2B, OAS2, PHRF1, DPP7, CPA1, PDGFA, GALT,
SSTR2, GPER1, ANO3, CEACAM4, DENND1A, ULBP2, TRIM51, CGB5, EPPK1, AGPAT3, TMEM270, IFFO2, PTK2B, GUCD1, CCDC61, RPSA, NCF1C, FOXRED2, TRAPPC10, RFNG, SH2D5, PLXNA2, ELF3, SEPTIN9, TUB,
ETNK1, KLK10, ACSF2, OR4M1, ZC3H13, GFRA1, LMF1, CRCT1, KIFC3, ABCC12, TPO, GPR26, SLK, KLRC4, PPFIBP1, SPATA2, KIFC2, GPBP1, CDK11B, CCL25, RAB17, KRTAP4-11, DHX34, SPTBN5, FTCD,
IRS1, ZNF467, MYO15B, TPSB2, METTL22, PTGDR, EPS8L2, TMEM120B, TRIM43B, FDXR, GATA5, VWF, FAM53A, ADCY3, LRWD1, ARSA, LENG8, CCND1, KIR2DL4, PDIA6, GALNT18, SEL1L3, VRK3, APOOL, ANO1,
IQGAP2, SDC1, GALNT9, TTYH2, GEN1, SVIL, WDR46, KIR3DL1, FUS, ZNF598, XKR8, PTGDS, PTPRH, RGS3, BTNL9, RBM42, LASP1, MEF2D, RPS28, CYP11A1, PTCH1, EPHA10, TTBK1, ULK3, MPHOSPH10,
PRDM11, KRTAP10-1, POLD2, PPP2R2C, FTSJ3, ADAMTS10, FEZ1, TEDDM1, TPTEP2-CSNK1E, KIR2DS2, ENTREP2, TRIM49D2, ATP10A, TMEM176A, ADAMTS17, MROH5, PLEKHA6, FAM90A18, PMPCB, LILRB1, PHOX2B, CAND2, CCDC92, ABI3BP, TRIM77,
SOX7, ADAMTS18, OLFML1, MUC4, SH3BP4, CAMKK1, TOP1MT, WFDC1, VN1R4, PSPH, SIPA1L3, BTNL2, ESPNL, FAM20A, FOXN1, KIR3DS1, TNS1, SLC45A4, COMMD3, PTK6, HAUS6, TRIM43, USP43, WTIP, NCR3,
FAM90A27P, ACADVL, OR51E1, INMT, ZNF484, SLC8A2, HLA-DQB2, CEP170B, TBC1D1, CLCNKA, MME, DLGAP4, NHSL3, FAM90A10, GGT2P, SPATA20, ZC3H3, CLEC16A, MCAM, AGBL4, ABHD16B, LRRC73, ARHGAP8, NLRP7, CHST13,
RFC1, HLA-DRB4, FARP1, SLC1A7, IFITM3, TRIM49, RHBG, MLXIP, CDHR5, POLR2J3, PWP2, KDM3B, PLCD1, CGB1, NCF1, CROCC, POLR2J, TNS2, MST1, EPN3, TNRC18, BIN1, THEM6, SLC1A3, COL20A1,
KRTAP10-8, SGK2, SCAF1, NUP42, SLC39A4, ANXA6, PLK2, CD320, ANTXRL, CDAN1, NPFFR1, PENK, ZNF524, MMRN1, CPXM1, TMCC2, SLC44A4, POLRMT, GYS1, OTUB1, ANKRD24, ASB16, KIR2DS4, MUC17, PCNT,
RP1L1, TPTE2, F10, KSR1, CAMTA1, ULBP1, NKD1, TMEM121B, GLYR1, AKT2, SEC22B, ACSBG1, PRSS2, RAE1, ICOSLG, OPLAH, PTBP1, OBSCN, FAM90A1, TYROBP, POLE, DMRT2, ERN1, ATG2A, NTNG2,
KIR2DS5, FAM90A12, GUCA1ANB-GUCA1A, GNG7, ACAN, KIR2DS1, ADAP1, SART3, LUC7L2, NELL1, LDLRAP1, CSNK1E, ARC, JPH2, PLEC, ADIPOR2, GRWD1, PLPP1, CAPN10, ZNF880, ZNF107, MVB12B, ZNF335, MUC2, KIR2DL1,
NUP98, CD44, PTCD1, BMP8A, FBXO17, SIRT6, EHBP1L1, DEF6, USP47, LAMC3, CEP192, PSCA, EIF3M, LIG1, ZMYM4, KCNJ18, QPCTL, CEACAM3, OR1S1, MGMT, LILRB2, ODAD1, SLC4A8, MALL, KIR2DP1,
ALDH16A1, CGB7, EGLN3, HOXB6, OPRM1, CAPN15, ADGRF3, PKP3, CIITA, CTSH, RBFOX3, NSL1, ZNF91, ZFTRAF1, FAM90A20, LENG9, MYH14, FAM90A23, FREM2, OR8U1, TFG, PCNX1, POLR2B, RGS19, HELZ,
TNK2, RADIL, RBPMS2, ELP4, TBC1D22A, APH1B, PLEKHM1, MYH13, CGB8, MUC3A, TRMU, SLCO2A1, PLCB3, CYP46A1, HYDIN, MUC5B, MAGEL2, ANXA11, GOT2, SLC22A16, PSMB4, CELSR1, SHROOM2, LRRC27, KIR2DL5B,
MROH7, OR52J3, LAMA1, DNHD1, PLB1, TPSG1, VSIG8, FCGBP, SLC37A1, TG, COL4A2, LMO2, EIF4G2, SPTBN4, GCAT, LILRA4, ZDHHC21, MUC21, PRSS1, NUDT22, TMEM86A, PRSS3P2, COLEC11, AP5Z1, PTOV1,
GFPT1, ZNF775, CACNA2D2, GLG1, ALDH1A3, HBD, OR51B6, MKNK2, CCDC57, MUC16, PRMT8, DLG5, CCDC63, SLC26A11, TMEM175, ADAM33, STAC2, OTX1, ZNF136, PLA2G4F, BNIP2, MATN4, MDH2, SERTAD3, GRK5,
ZNF687, RDH13, HELZ2, NCF1B, SDK2, PRRG2, TRIM64C, OR52L1, FFAR3, MED15, TRAPPC12, KCNJ12, FREM1, LAMB3, PTPRF, MAT1A, FXYD3, GPX3, EVC2, FAM90A8, RSPH10B2, CA6, KRTAP10-11, MIPEP, POM121L12,
GRIN2C, RHPN1, RASAL3, ORAI2, DYSF, SERINC5, PRDM15, KCP, FAM90A15, OC90, LHB, SCRIB, BEST2, AKT1S1, CSF3, DBH, DIS3, ZFP41, HLA-DQB1, SPATA21, XCL2, SARS2, REG3A, RABGEF1, KRTAP10-3,
WIPI2, GSDMD, ZNF670, KDM4B, MEIS3, CCDC167, KCTD7, CCDC149, CACNA1D, CYP4F3, KCNMB3, TM9SF4, INSL3, CARD10, KIR3DL3, MICALL2, ATP8B3, STRA6, CCDC154, GTPBP3, HBB, GLB1L, ALPL, OSCAR, GALNT15,
WDR97, FCN1, KCTD10, TEX35, EBI3, CCBE1, PTPRS, AIRE, FAM90A24, ZBBX, MIA, TRIM49C, KRTAP10-9, PTPA, ADAM19, DHDH, MICAL2, EPHB2, CLCNKB, CHRNA3, LGI4, PALD1, ADAMTS15, RPSA2, TEKT4,
TPTE, PRPF19, MYOM2, PRODH, TCF19, P3H4, TMEM74, MUC3B, PIGQ, GGT1, MINDY1, PLIN4, YTHDF1, GHRHR, CATSPERG, JAKMIP3, TMPRSS13, SMPD4, SERPING1, MMD2, FUZ, COL4A1, SEMA6A, MUC19, FAM90A17,
ABCA7, EVC, OR4M2, TSLIG3C, MEGF8, GAA, GDPD5, EDAR, MST1L, MESD, TSHR, FCN2, KIF21B, OSBPL5, CDK11A, NRIP2, SH3PXD2A, MED12L, CREB3L2, NTMT2, OLFML2B, RIMS3, ST3GAL1, GGTLC3, RSPH10B,
FAM149A, PDE4DIP, OR1S2, CREG1, PSAPL1, MYH10, BRSK1, CFAP410, OR52N2, KISS1R, ZBTB48, POR, PCDHB14, TRAF2, TIMP2, SPATC1, ZAN, SLC26A1, LYZL2, CGNL1, ZBP1, CALR3, ADCY6, KRTAP10-10, ZDHHC7,
ARHGAP33, CCM2, ZNF628, HAPLN3, CNGA3, RHBDF1, PCK1, PRSS56, LYZL1, F2RL3, MUC6, ASIC4, TOR4A, TMC2, SLC39A14, NDST1, CARS1, TRIM51G, IKBKB, TMEM184A, TRIM49B, OR51F1, PLA2G4D, DVL1P1, WDR1,
NPRL3, FMNL1, HIP1R, KRT77, TLE6, INPP1, SYK, GABRR2, PADI1, PKN3, TRIM64, FAHD2B, COL9A3, KRTAP10-4, ZNF99, FAM90A9
